Organism: Mus musculus
Source: Gene Ontology annotations
Aspect: biological process
Evidence codes: IEA electronic annotation; IMP mutant phenotype; ISO sequence orthology; ISS sequence or structural similarity

Genes annotated directly (2):
- Foxe3 (forkhead box E3): involved in, IMP PMID:10652278; IMP PMID:16199865; IEA; ISO; 1 more
- Sox11 (SRY (sex determining region Y)-box 11): involved in, IMP PMID:18423449

GO term: positive regulation of lens epithelial cell proliferation
Any process that activates or increases the frequency, rate or extent of lens epithelial cell proliferation.
Identifier: GO:2001111
Parent terms: is a positive regulation of epithelial cell proliferation; is a regulation of lens epithelial cell proliferation
Regulates: positively regulates lens epithelial cell proliferation
